Organism: Drosophila melanogaster
Source: FlyEnrichr library GO Biological Process GeneRIF Predicted zscore
Set type: genes predicted for the term from their co-expression with genes already linked to it

Genes (71):
DJ-1alpha twin Sirt2 mib2 jar comt Prosalpha6T unc-104 Syt1 CSN1a Pkd2 achi CYLD tio Prosalpha4T1 bb8 Pcyt2 capu so kat-60L1 Cadps Mst77F CG14740 Wee1 eIF4E3
Duba heph Klp59D mil Cul3 spag4 vis loqs Shal orb2 Ucp4C HP1e toc CG33791 brp ms(3)K81 RhoGEF3 park Acam Erk7 betaTub85D exu Cdlc2 Den1 cmb
chb salr knon Syn nSyb Dap160 Hsp60C ProtB Klp59C Ntf-2r Nep4 ord Kank lobo tilB CG10298 Ubi-p63E yuri hmw Srpk79D Rhau

Gene set: pattern orientation (GO:0007633)
